ZNF92 (zinc finger protein 92)
Homo sapiens, ChEA3, GTEx co-expression library

Content: the 300 genes whose expression follows the factor's most closely across GTEx samples

Co-expressed genes (300):
ZNF681, PPAT, FIGNL1, ATAD5, BLNK, LINC01572, CASP3, RAD54B, SASS6, BORA, EED, RUMY4, ZNF724, RFC3, MTERF1, BFSP2, TMPO, HELLS, FAM111B, PAX5, TNFRSF13B, CPOX, DNA2, POU2AF1, IKZF2,
BTLA, RUMY2, POLQ, PAICS, CLECL1, MAD2L1, FBXO5, MCM2, IRF4, PHF6, PCNA, XRCC2, VHL, FEN1, CD70, TLR7, BUB3, RAD51AP1, ESCO2, HMSD, RFC4, NUSAP1, ZNF714, NRAS, POLR3G,
CBX3, TLR10, MKI67, CSTF3-DT, STAP1, P2RY10, CLEC17A, RFC5, LINC00996, SLAMF1, RUMY1, SGO1, SEMA7A, ZNF107, OAS2, BRI3BP, PGBD4, WDHD1, SLAMF7, IKZF3, RMI1, RB1, ZNF430, MIR155HG, RRM2,
AP1S3, ZNF695, ALG10, PLEKHG7, INCENP, CCNF, NUP210, FCRLA, CD48, MCOLN2, PRPSAP2, NDC1, AGPAT5, PRIM1, PUS7L, TNFSF9, RNGTT, SLC9A7, PNOC, CENPK, GPR15, NEUROG2, CD80, ADGRF3, SIDT1,
ZNF878, MND1, TNFRSF17, SNRPD1, EBI3, STIL, SUZ12, BFSP2-AS1, E2F7, LY75, TNFSF11, LINC01749, ORC6, CCNI2, INTS2, MSH2, PCLAF, LINC01215, ZNF738, FANCB, NCAPD2, ZGRF1, MIR3142HG, TOPBP1, ERCC6L,
ANP32E, LINC00158, POP1, ZNF726, ITGA4, XXYLT1-AS2, SPC25, TIFA, PIF1, CENPQ, LINC01307, DSCC1, NKAPD1, FASTKD3, HPDL, SET, GINS2, ZNF253, EXO1, BCAS4, TYMS, TNFRSF13C, LINC01694, FCER2, ZBED4,
SLX4IP, LRRC40, ACTR2, OGFRP1, EAF2, SMC2, CEPT1, MTFR2, POLE2, LGALS14, TRAF3, INTS13, BRCA2, RBAK, STAM-DT, IL23R, ZBTB6, MIR5195, DEPDC1B, MIXL1, NUDT21, TEDC2, UCHL5, TTF2, TCL1A,
GINS4, WDR89, AICDA, PGAM1, WDFY4, ZNF675, CDK1, GLYATL1B, POLR3K, MACC1, CENPM, SKA1, CHAC2, CD226, CD79A, TMEM156, KIFC1, ZFP69B, TFDP1, USP48, INIP, MARS2, OBI1, BMAL2, ZBTB33,
NCAPG, MTBP, BRCC3, MYBL2, PIK3CD-AS2, CENPA, CCT8, CNOT7, LTA, PARP1, EIF2AK2, B4GALT6, B3GNT2, TMEM69, KIF2A, ZNF138, CCR6, EML2-AS1, RAN, ZNF257, UBE2E1, CSTF2, IFNA2, MCM10, MS4A1,
RAB3GAP2, TEX9, RPA3, CIP2A, POMK, PMAIP1, CCNA2, NEIL3, CCDC138, HLA-DPB2, KIF11, UBE2J1, STAT1, ZNF195, POU2F2, KIF14, IFIH1, IL21R, MYB, GEMIN2, LINC01056, LINC02539, METTL18, DCLRE1A, LRP8-DT,
CDC23, PGK1, TMEM277P, IRAG2, HNRNPC, GTF2H3, SPIB, MREG, BLM, PRR11, ORC1, ANAPC1, C1QBP, SMC4, AURKB, LMNB1, TNF, TNFRSF8, ZNF93, WNT10A, GAPDH, DENR, CLNS1A, UBE2T, OAS3,
MIR3681HG, PPHLN1, SPN, KIF18B, CLEC2D, CENPE, TIPIN, TLK1, ZC3H12D, EME1, LPXN, LIN54, SIKE1, SNX4, NIPA2, GLMN, GTPBP10, ZWINT, WDR76, API5, TMSB4X, IFI44L, ZCCHC7, DCAF7, ZNF492
